ANKRD54 (Homo sapiens): relations recorded in curated interaction databases

ANKRD54 interacts with BLK (IntAct/BioGRID) [PMID 25852190, 32707033]; BTK (IntAct/BioGRID) [PMID 28514442, 32707033, 33961781, 36736316]; CCNF (BioGRID) [PMID 36114006]; CCNG1 (BioGRID) [PMID 33961781]; CSNK2A2 (BioGRID) [PMID 35271311]; CTTN (BioGRID) [PMID 33961781]; CUL3 (BioGRID) [PMID 35563538]; DOCK1 (IntAct/BioGRID) [PMID 32203420, 35271311]; DOCK5 (IntAct/BioGRID) [PMID 28514442, 32203420, 33961781]; EGLN3 (BioGRID) [PMID 26972000]; G0S2 (BioGRID) [PMID 33961781]; HNRNPUL2 (BioGRID) [PMID 35271311]; ITSN1 (IntAct) [PMID 35914814]; KIFBP (BioGRID) [PMID 35271311]; KPNA2 (BioGRID) [PMID 35271311]; LYN (IntAct/BioGRID) [PMID 23503679, 32707033, 36736316]; NMRAL1 (BioGRID) [PMID 31796584]; PIP (BioGRID) [PMID 33961781]; PSME3 (BioGRID) [PMID 35271311]; PSME3IP1 (BioGRID) [PMID 35271311]; SMARCA2 (BioGRID) [PMID 31753913]; SNX33 (BioGRID) [PMID 33961781, 35271311]; SORBS3 (BioGRID) [PMID 33961781]; SRC (BioGRID) [PMID 36736316]; TEC (IntAct/BioGRID) [PMID 32707033, 36736316].
ANKRD54 interacts with TUB (BioGRID) [PMID 33961781]; TULP3 (IntAct/BioGRID) [PMID 25416956, 28514442, 31515488, 32296183, 33187986, 33961781 and 1 more]; XPO1 (BioGRID) [PMID 26673895]; YES1 (BioGRID) [PMID 36736316].